Set: Human papillomavirus type XS2 E2 (gene: E2)
Species: Homo sapiens
Database: Enrichr library Virus-Host PPI P-HIPSTer 2020
Set type: human proteins that interact, or are predicted to interact, with a virus or viral protein
Resource: http://phipster.org/

Genes (65):
MSN, YWHAQ, DIAPH1, DOT1L, TRIM28, YWHAH, HSP90AA1, RBM8A, CDK2, YWHAB, EEF2, YWHAG, SREK1, LRRK2, EP300, GRB2, RBM15, PABPC1, STAT1, CD8A, ARHGEF11, TRAF6, EZR, ELAVL1, BRDT,
CSNK2A1, SRC, SRPK2, YWHAE, EGFR, BRD4, TRIB3, VARS1, SFN, YWHAZ, NPM1, RBM25, FN1, NOL8, DAAM1, SUMO2, BAG3, GSK3B, EVL, U2AF2, BRCA1, SRSF1, PTBP1, SYVN1, CTNNB1,
RBMXL3, SYNCRIP, BOLL, TP53, HNRNPA3, PFAS, ENAH, STAT3, FASLG, SRSF9, ARHGEF4, DIDO1, ATM, ITGA4, SBDS
